Compound: Gliquidone
Species: Homo sapiens
Database: DSigDB
Evidence: PubChem bioassay activity

Targets (4):
- CYP3A4 (cytochrome P450 family 3 subfamily A member 4): Potency 10.0 uM
- NFE2L2 (NFE2 like bZIP transcription factor 2): Ratio Potency (uM) 26.6011 uM
- NR1H4 (nuclear receptor subfamily 1 group H member 4): Potency 26.6011 uM; Ratio Potency (uM) 28.7233 uM
- PPARG (peroxisome proliferator activated receptor gamma)
